distal myopathy
Danio rerio, Alliance of Genome Resources disease annotations

A muscular dystrophy that is characterized by predominant weakness and atrophy beginning in the feet and/or hands.

Identifier: DOID:11720
Synonyms: distal muscle weakness; distal muscular dystrophies; distal muscular dystrophy; distal myopathy, early-onset, autosomal dominant; distal myopathy, late hereditary; distal myopathy, Markesbery Griggs type
Parent terms: is a muscular dystrophy
Child terms with annotated genes: amyotrophic lateral sclerosis type 21 (1); distal myopathy 1 (5); Miyoshi muscular dystrophy (3); GNE myopathy (1); distal myopathy with rimmed vacuoles (1); tibial muscular dystrophy (2); distal myopathy with anterior tibial onset (1); myofibrillar myopathy 9 (2); distal myopathy 3 (2); distal myopathy 4 (4); distal myopathy Tateyama type (1); spinal muscular atrophy with progressive myoclonic epilepsy (2)
Evidence codes: IEA electronic annotation

Associated genes (17):
- dnajb4 (DnaJ heat shock protein family (Hsp40) member B4): implicated via orthology, IEA based on Dnajb4 (Mmu)
- dysf (dysferlin, limb girdle muscular dystrophy 2B (autosomal recessive)): implicated via orthology, IEA based on Dysf (Mmu)
- ldb3a (LIM domain binding 3a): implicated via orthology, IEA based on LDB3 (Hsa)
- ldb3b (LIM domain binding 3b): implicated via orthology, IEA based on LDB3 (Hsa)
- myh6 (myosin, heavy chain 6, cardiac muscle, alpha): implicated via orthology, IEA based on Mhc (Dme)
- myh7 (myosin heavy chain 7): implicated via orthology, IEA based on Mhc (Dme)
- myh7l (myosin heavy chain 7-like): implicated via orthology, IEA based on Mhc (Dme)
- myhb (myosin, heavy chain b): implicated via orthology, IEA based on Mhc (Dme)
- myhc4 (myosin heavy chain 4): implicated via orthology, IEA based on Mhc (Dme)
- myhz1.1 (myosin, heavy polypeptide 1.1, skeletal muscle): implicated via orthology, IEA based on Mhc (Dme)
- myhz1.1l (myosin, heavy polypeptide 1.1, like): implicated via orthology, IEA based on Mhc (Dme)
- myhz1.2 (myosin, heavy polypeptide 1.2, skeletal muscle): implicated via orthology, IEA based on Mhc (Dme)
- myhz1.3 (myosin, heavy polypeptide 1.3, skeletal muscle): implicated via orthology, IEA based on Mhc (Dme)
- myhz2 (myosin, heavy polypeptide 2, fast muscle specific): implicated via orthology, IEA based on Mhc (Dme)
- smyhc1 (slow myosin heavy chain 1): implicated via orthology, IEA based on Mhc (Dme)
- smyhc2 (slow myosin heavy chain 2): implicated via orthology, IEA based on Mhc (Dme)
- smyhc3 (slow myosin heavy chain 3): implicated via orthology, IEA based on Mhc (Dme)

Further genes annotated to more specific terms (16):
ano5a ano5b asah1a asah1b cav3 flna flnba flnca flncb gne hnrnpa1a hnrnpa1b matr3l1.1 sqstm1 ttn.1 ttn.2
